Gene list: CHiP ESRRB-18555785
Species: Mus musculus
Database: Enrichr library ESCAPE
Study: PMID:18555785
Set type: gene sets from embryonic stem cell studies: binding targets, perturbation responses, interactions and screen hits
Resource: http://www.maayanlab.net/ESCAPE/

Genes (1433):
Ubr2, Atpaf1, Mapk1ip1l, Usp21, Gng5, Abi3, Mbd3, Dnajc2, Fzd8, Ndufs5, Rchy1, Klhdc2, Ndufaf4, Prmt1, Erf, Zdhhc22, Seh1l, Cds1, Eps15l1, Ube2i, Eno2, Mbnl1, Cbfa2t2, Ak3, Vamp2,
Il17rd, Fscn1, Cds2, Lin7b, Ephx2, Mrpl34, Srxn1, Hibadh, Tpi1, Bmerb1, Kif16b, Fxyd2, Kidins220, Clvs2, Mrps25, Hspd1, Depdc5, Gabrd, Rwdd2b, Golph3, Cc2d1a, BC043934, Icam4, Crk, BC025816,
AU023871, Sdha, Mrps5, Snx9, Mrps30, Nlgn2, Mcfd2, Rusc2, Pard3, Rnf44, Ccdc106, Pofut2, Lekr1, Tff3, Isoc2b, Uqcrc2, Rps4l, Enpp3, Cisd1, Ndufb9, Cyp2u1, Lysmd3, Neurl2, Eif4e2, Mob2,
Cdh3, Tmem14c, Bltp2, Cxcl12, Dennd3, Chst8, Ecel1, Ubqln1, Cdc45, Cpt1a, Prdx1, Plxdc1, Adar, Ndufb10, Snx3, LOC380687, Cox7a2l, Abcb6, Fabp3, Hdhd2, Matk, Sall4, Mtus1, Cdv3, Atp5mf,
Kynu, Comtd1, Alyref, AA407659, Ndufv1, Nt5m, Slc25a13, Apoc1, Tamm41, Agpat2, Pbld2, BC035537, Cdkn1c, Ropn1l, Ndufab1, Acvr2a, Dgat1, Clybl, Ppif, Mpc2, Cnnm3, Ncs1, Wbp11, Itgb3, Dcun1d2,
Gas2l1, Terb1, E2f2, Mcee, Zfp106, Amd2, Rfxap, Cfap20dc, Elovl7, Dnajc11, 40243, Lgals3, St14, Ptcd2, Ip6k2, Grsf1, Txndc11, Vdac3, Elavl1, D430041B17RIK, Masp2, Tmem41a, Idh3a, Slc4a8, Mmaa,
Bcl7a, Adora2a, Tle6, Shisa2, Mtfp1, Slc27a4, Pdgfc, Comt, Atp11b, Or2i1, Basp1, Mkx, Chpt1, Col18a1, Bola3, Lynx1, Zmynd11, Mtg1, Thbs2, Ndrg4, Zfp1, Dazap2, Ero1a, Sos1, C78409,
Atp5po, Hcfc2, Adissp, B3gnt2, Kcnq3, Ctsa, Cabcoco1, Txnl4a, Cox7a1, Prkaa2, Wwox, Spsb4, Gimap9, Myh9, St6galnac1, Atcay, Calm3, Atrnl1, Lbx1, Ogfod3, Haghl, Mrpl58, Atp1b1, Ankrd13a, Phlda3,
Ganc, Ciapin1, Atp8b1, Efna4, Efr3a, C1qbp, Rpp25, Ngf, Stum, Ccdc68, Cdc37l1, Ralgps1, Nefl, Pax1, Coq5, Uroc1, Ube2r2, Mapk8ip2, Ankrd28, Swap70, Lyrm7, Iqgap3, Rtn3, Uck2, Nipsnap1,
Setx, Rilpl1, Ccnb2, Actn3, Zbtb7c, Gprasp3, Zfp90, Acat1, Ncoa1, Pla2g12a, Ehd1, Clpsl2, Txn2, Polrmt, Idh1, Cplane2, Vcf1, Rasl11a, Nccrp1, Mtres1, Uqcrc1, Aqp3, Bcam, Nub1, Aass,
Nkx3-2, Kcp, Zbtb4, Oga, Kcns2, Iws1, Fbh1, Thap1, 4632404H12Rik, Rab6b, Plau, Slc25a10, Rad23b, Ubxn8, Apobec2, Lefty2, Acot13, Eif5, Ndufa2, Uqcrb, Tubb3, Gfm1, Ppp2r2d, Uqcr11, Aldh1a3,
Polr2m, Pmf1, Rad51, AF397014, Glp1r, Yif1b, Usp6nl, Spin1, Phldb2, Exoc6, Fbxo22, Mmp15, Hdac11, St8sia1, Cend1, C76566, Stt3b, Tmem184c, Aga, Ttc39c, Prom1, Dnajc15, Pdhb, Mrpl40, Sowahb,
Midn, Dkk1, Dnaja2, Hddc3, Crhbp, Zbtb8a, Matn1, Rps15, Wtap, Aaas, Trappc10, Sipa1l1, Pkp4, Itm2b, Inppl1, Zfp61, Msx2, Carnmt1, Plekha1, Golga5, Scamp1, Tlcd1, Usp43, Nipal1, Hsf1,
Sgta, Lrp10, Asphd2, Syngr3, Reep3, Rnf14, Setd1b, Gzf1, Actn2, Tesk1, Lrrfip1, Selenoi, 1700024G13Rik, Mocos, Cox4i1, Rnf227, Sdhc, Alpl, Lrpprc, Cpn1, Synj2bp, Phb1, Cyc1, Xylb, Hrk,
Haus8, Atp5mc3, Rap1gap, Ninj1, Cnih4, Mfn1, Insm2, Zfp770, Fam171a1, Dlx4, Dmtn, Slc25a12, Map3k1, Onecut1, Nags, Tfam, Mapk8ip3, Olfm1, Cluh, Asap3, Galt, Hsf2, Rab35, Plbd1, Gna12,
Eef2, Khsrp, Clip2, Mtpap, Paqr7, Pja2, Apbb1, Ttc19, Pgam2, Aldoa, Slc3a2, Zdhhc5, Acsbg3, Fsd1l, Eya3, A4galt, Mrpl36, Mkks, Sox13, Ak2, Dnaaf9, Tmco4, Rbpms2, Opn3, Tnni3,
Sucla2, Trmt1l, Adora1, AI837181, Kif3b, Wbp4, Pex12, Mgrn1, Fbxo41, C230071H18RIK, Cabp7, Zfat, Kif23, Bnip1, Azi2, Atad1, Mfn2, Cyp46a1, Ptpn9, Cfl1, Zfp28, Prdx3, Rab28, Rhbdl3, Flt3,
Cbx7, Nr4a3, Myrip, Mageb3, Eef1a2, Sugt1, Scn1b, Eomes, Zfp574, Sppl2a, Lypd6b, Rad54l, Ap4s1, Mael, Atp5mj, Mesp1, Sik2, Pdcd10, Ndufa5, Zfp367, Sh3gl2, Cdx1, Pstpip1, 9130019P16Rik, Plscr2,
Ap1m2, Flad1, Nudt1, Cobll1, Cox7a2, Hsd17b4, Arih1, Rmnd1, Pmm1, Shank3, Cltc, Stra6l, Mrs2, Meaf6, Ptpn3, Ranbp1, Qsox2, Mier1, Crat, Lrrc9, Nnt, Ttc16, Tcerg1, Crabp1, BC051019,
Thbs1, Rhobtb2, Nuak2, Tmem229b, Usp16, Blvra, Rsbn1, Brme1, Sdc3, BC026585, Srsf2, Akap1, Ccdc93, Vcl, Sh3bp5l, Etfa, Nfs1, Ndst2, Alas1, Fam114a2, Atp5mc2, Tesc, Nacc1, Tnrc6c, Fhod3,
1700102P08Rik, Mc3r, Nxnl2, Ube2m, Utf1, Dnajc27, Zfp3, Cul7, Asah1, Naa50, Hoxa11, Sirpa, Npr3, Actr3b, Adck1, Eif4a2, Brd2, Slc36a1, Myo5c, Cox6a1, Mapt, Pnkd, H1f2, Bhlha9, Leng8,
Abhd17c, Ccdc32, Pafah1b2, Diras1, Sulf1, BC018465, Icosl, AK129341, Irx2, Dbn1, Gas2, Naaa, Mdh1, Klhl23, Blcap, Foxh1, Fxn, Tube1, Pthlh, AW061290, Auh, Phyhd1, Atp5f1c, Klhdc8a, Ankmy1,
Atp1a3, Foxo6, Tomm40, Lrrn4, Mrps33, Lrrc47, Poldip2, Aplp2, Slc25a15, Kdg4, Timm44, Stard5, Pus1, Chchd7, Ctsb, Omp, Cx3cl1, Ltbp1, Dennd4c, Paics, Rgs7bp, Trp53inp1, Churc1, Ube3c, Popdc1,
Xpr1, Idh3b, Polg, Cadm2, B430319F04Rik, Hpdl, Rnf24, Mrps2, Eef2k, Etfrf1, Trim35, Siah1a, Ldlrad2, Coq9, Emc3, Enpp4, Pon3, Epas1, Uap1l1, Scn5a, Enoph1, Anxa5, Trip13, Fahd1, Oxnad1,
Htr1a, Rab34, Rspo1, Dnal4, Srrm2, Golga4, Spring1, Dhrs7, Ipo11, Slc31a1, Gipc2, Anln, Ndrg2, Ccnq, Casz1, Ctnna1, Wdsub1, Rdh13, Or8b3, Wwtr1, Eif4e, Arl5a, Sumo3, Sh3glb2, Ecsit,
Poc1a, Dld, Rgs7, Glrx5, Bpnt2, Hapln4, Cox7c, Ndufa3, Msantd1, Ywhah, Ttc9b, Thoc7, BC021614, Hoxb1, Rab4a, Armc1, Pheta1, Gpbp1l1, Dlst, Ralgapb, Rasa4, Sh3bp1, Abcb10, Adsl, Map4k2,
Kazn, Zfp438, Atg10, Prx, Ddr1, Nudt19, Tcp11, Gpr157, Acss2, Atxn1, Bcr, Plaat1, Sema6c, Pcsk7, Slbp, Tex22, Trim27, Dhx15, Hrh2, Aasdh, Pcolce, Slc16a10, Cbx3, Gm7276, Smim3, Mtch1, Psap,
Alkbh4, Lhfpl7, Smg9, Lrrc20, Zfp644, Xtbd1, Card10, Atp5f1b, Sipa1, Ptgfrn, Gmps, Cd38, Nxph3, Pigx, Klhl42, Tmem143, Cavin3, Rp1l1, Dlx3, Ybey, Cic, Zranb2, Aars2, Cxcl11, Hoxa5,
Abhd2, Pim1, Fam98c, Grm4, Trip6, Me3, Fut9, Agps, Ubl7, Shroom3, Cacna2d2, Gars1, Tmem218, Naprt, Igsf9b, Gas6, Zdhhc1, Sun3, Brk1, Lst1, Hcn3, Med13, AI316807, Fbxo43, Snx21,
Vegfb, Ostm1, Trarg1, Plekhg1, Akap19, Dnajc5, Rassf5, Ncapd2, Pigf, Rev3l, 4930594M22Rik, Wwc1, Or10ad1c, Proca1, Rhd, Pam16, Dzank1, B4galt1, Crmp1, Ldlrap1, Mnd1, Cnn2, Jhy, Lgalsl, Smarcb1,
Rcan1, Golt1a, Aco1, Acyp2, 1810014F10RIK, Nck1, Ankrd13d, Cyb5r1, Afap1l2, Abcb8, Fndc10, Tiparp, Pura, Ube2w, Gpx4, Srek1ip1, Nphs1, BC060267, Zdhhc7, Kpnb1, Spa17, Shisa3, Amph, Rnf4, Pimreg,
Ss18l2, Oxa1l, Atp7b, Nsun4, Ntmt1, Qrsl1, Krtcap3, BC025833, Calm2, Srgap1, Gsx1, Zfp777, Bicd2, Atad3a, Eif4e3, Dgke, Sdhd, Chd4, Nln, Tob1, Grpel1, Vwa3a, Tbl3, Palm3, Rab5if,
Kansl3, Foxred1, Sphk2, Mllt1, Trp53bp2, Agl, Pitpna, Etfb, Lrrc2, Itpripl2, Nrsn2, Mrpl15, Nap1l4, Fa2h, Faah, Ankmy2, Atp2b3, Suclg1, Susd2, Kcng3, Slc6a17, Dedd, Ttf2, Crip2, ORF61, Rangrf,
Lgr5, Rdh14, Timp4, Bcan, Snai1, Rcc1l, Ccsap, Rcsd1, Ndufb5, Safb2, Higd1a, Pigyl, Aldh5a1, Jagn1, C80913, Elavl2, Sptbn2, Alox12e, Zfp598, Thap4, Mafg, Cbfb, Coq7, Bcl3, Alox12,
Mpv17l, Uqcrq, Lhx2, Tmem11, Slc22a7, Dbi, Inip, Nefh, Cdca5, Eif2b4, Epb41l3, Atg4d, Retsat, Sfxn5, Cidea, Armc8, Mbd2, Gpc1, Lonp2, Lif, Or8g51, Lacc1, Mink1, Map2k5, Cpz,
Jakmip1, Mims2, Dipk1b, Pld6, Wdr72, Bri3bp, Maea, Sptssa, Cpped1, Chchd3, Trim6, Rhot2, Spmip6, Gng13, Tmem106b, Gpr162, Ndufs6, Coa7, Ipo7, Mmp24, Ntan1, Drc11l, Rbm45, Clasrp, Abat,
Mapk9, Aspm, Nherf2, Mrpl12, Retreg1, Atp6v1c1, Rita1, Rragd, Aggf1, Dusp2, Dsn1, Ahr, Coa5, Dhrs7b, Mib2, Hic1, Cbr2, Rnf139, Mff, Fzd5, Msi1, Srf, Hspbap1, Ap3b2, Cdip1,
40430, Slc2a8, Tlcd5, Atp8b3, Tbc1d4, Gls, Mgat4b, Fmnl1, Plppr4, Lmbrd1, Ctsz, Abhd11, Slc16a14, Des, C1qa, Sfmbt2, Ctnnd2, Gatd3a, Tmem70, Letm1, Zfp787, Vta1, Tnni1, Nudt12, Klhl9,
Whrn, Nicol1, Gm5134, Trpv4, Cox10, Bltp3b, Stmn1, Podxl, Mcrip2, Asph, Csnk1d, Ndufs3, Bmp2k, Emilin3, Dnajc28, Slc23a2, Ntng2, Prph, Hcfc1r1, Uaca, Syn2, Sh2d4b, Aig1, Vdac1, Klhl24,
Rac2, Ncoa2, Camta1, Atp2b1, Ube3b, Sod2, Brsk2, Notch4, Gypc, St3gal5, Ccn2, Dlat, Lyrm4, Nmd3, Acadl, Cd320, Ccdc87, Zfp513, Pdxk, Evx1, Galc, Hemk2, Mansc1, Cdnf, Actr6,
Ciao2a, Styxl2, Timm17a, Gdf15, Endog, Apof, Rnf146, Casp3, Ckap4, Prelid3b, Mgst3, Tmx2, Kcnc2, Sec31b, Pgam1, Tepsin, Ccdc85a, Rcc1, Ddi2, Tmem38b, Rcor3, Trpm4, Ccdc185, Wdr18, Kcnk1,
Gaa, Glrx, Faf1, Chd1l, St6gal1, Dnaaf5, Dact2, Zbtb43, Tpcn1, Pdcl2, Wnt10a, Pm20d2, Ddt, Macrod1, Fut8, Ska3, Slc25a11, Cwh43, Fbxo21, Abr, Ndufs4, Ark2n, Fam216a, Rac3, Smtnl2,
Ndufa9, Cyb5b, Trim62, BC028528, Btbd1, Ywhab, Tspan12, Itsn1, Tpd52l2, Slc25a3, Mllt6, Fscn2, Sppl2b, Hivep3, Aldh1l1, Mrpl47, Cd79b, Atp5f1a, Smpdl3a, Nt5c, Uqcrh, Gnb5, Plekhb2, Nfe2l2, Epm2aip1,
Lgi3, Oaf, Sycp3, Raver2, B4galt5, Mme, Dennd2c, Cpne7, Fundc2, Lamc2, Id3, Anxa6, Kctd7, Chchd4, Dhx35, Nhsl3, Gtpbp6, Smpdl3b, Cyth3, Cep68, Prom2, Btbd6, Csf2ra, Nrip3, Oxct1,
Gli1, Ucp2, Syngr1, Specc1, Nudt8, Pde3a, Grin2d, Gdi2, Trf, Pcnx1, Lamc3, Zfp341, Pigw, Klhdc7a, Grin2c, Slc45a3, Fkbp3, Kcnab3, Bclaf3, Rttn, Cert1, Strip2, Tex264, Ndufv2, Or10s1,
Cox5a, Zfp93, Kpna1, Eif3l, Dffa, Dnm1l, Ankrd16, C1ql4, Samm50, Vps51, Shmt1, Nr0b2, Pde11a, C2cd2, Pradc1, Ogdhl, Foxr1, AI317395, Arl8b, Mrpl42, Nlgn3, Fbxo44, Acer3, Hmgn3, Aspa,
Wwp1, Rab14, Epn1, Abtb2, Tomm70a, Krt80, Nhej1, Dennd2b, Arl10, Zfr2, Nmnat3, Map7d2, BC068110, Nup133, 40422, Tspan32, Ubac1, Mta3, Ube2g1, Ephx4, Strbp, Ppp2r5a, Lrrc7, Ube2f, Trmt2b,
Snrpn, Lnpep, Gca, Sdhaf4, Vash1, Ppm1k, Kank4, Trp53inp2, Pip4p2, BC029169, Snta1, Camk2n1, Ndufb2, Bloc1s5, Socs5, Prr3, Chchd10, Nop53, Tatdn2, Pgm2, Ly6g5c, Tbc1d22a, 1700037C18Rik, Trit1, Eva1b,
Mat2b, Trim25, Slc25a46, Edil3, Cox6c, Spats1, Mims1, Parp16, Slc25a19, Cox11, Gapvd1, Ccpg1, Stard3nl, Syt13, Ogdh, Coq10a, Canx, Lpin1, Ddah2, Parp12, Ccnjl, Chd5, Azin2, Nlrx1, Rfx1,
Sirt3, 5730410E15RIK, Ckb, Bax, Rprd2, Caprin1, Fn3k, Kif5c, Cox8a, Uckl1, Cox5b, Haglr, Hsdl2, Rhobtb3, Mutyh, Ptges2, Uqcr10, H6pd, Uqcrfs1, Atp5me, Tmem151b, Gmcl1, Smim8, Tpst2, Cckbr,
Nf2, Timm9, Relt, Magi1, Tfap2e, Pdss1, Epb41l4a, Tfpi, Manba, Ppp4r3a, Naa25, Atp5mk, BC025920, Pygm, Tab1, Dpys, ADSS, Mcemp1, Cdhr5, Bhlhe23, Crtap, Rbfox1, Sowaha, Slc27a3, Cers1,
N4bp3, Birc3, NAT5, Ndufa12, Kctd8, Cpe, Mrpl20, Ppdpf, Cdkl5, Cdan1, Rbck1, Rasgrp1, Zfp655, Speg, Kif18a, Tdh, Ndufc1, Ndrg3, Fastk, Notum, Ndufb8, Mtor, Mybph, Mul1, Csrp2,
Cct4, Fh1, Abcb9, Lrp5, Chp1, Pde8b, Slc16a1, Alkbh2, Smap1, Mt3, Rnf128, Lmo2, Ap1b1, Prickle3, Fam81a, A630054L15RIK, Ung, Spred2, Usp19, Timm10, Upp1, Rsph1, Nipsnap2, Pptc7, Slc30a2,
Rab23, Pnpla8, Mtmr7, Acads, Afg3l1, Pcmtd1, Otx1, Glb1, Fcho1, Cdkl2, Wipi1, Cdk16, Rab3a, Kank1, Eif3a, Bub1b, Sult4a1, Osbpl11, Rrm1, Plxna4, Habp4, Atp5f1d, Ndufs1, Taf7l2, Mrpl4,
Mtx2, Mrps28, Mrps35, Rab33b, Ywhag, Atp5f1e, Spg7, Zfp664, Ubr5, Haspin, Htr3b, Haus4, Immt, Chkb, Mdh2, Afg3l2, Odc1, Ankrd40, Rnf34, Slc25a36, Hmgcll1, Atp2a2, Lrrc34, Ndufa6, Ggnbp2, Prdx6,
BC049816, Cish, Tm6sf1, Plaa, Ndufs8, Fbxl22, Cmtm4, Rabac1, Cox14, Gpr12, Rrp1b, Niban2, Hes3, Cmc2, Tmie, Ppa2, Sycp1, Tha1, Parvb, Pcyt2, Tbx2, Ndufs2, Heg1, Gnai1, Cpne5,
Phactr1, Dct, Mapkapk2, Fbxo34, Fgf18, Smg5, Ciao2b, Slc29a1, Hacl2, Alppl2, Pi4ka, D330037H05RIK, Nsd1, Paqr9, Akt1, Pgap4, Ist1, Baz2a, Smurf1, Hs3st6, Sncb, Stim1, Twnk, Egfr, Cavin1,
Map4, Jmjd4, Tmem253, Mrpl44
